MHC class II biosynthetic process
Homo sapiens, Gene Ontology annotations

The chemical reactions and pathways resulting in the formation of major histocompatibility protein class II.

Identifier: GO:0045342
Synonyms: major histocompatibility complex class II biosynthesis; major histocompatibility complex class II biosynthetic process; MHC class II anabolism; MHC class II biosynthesis; MHC class II formation; MHC class II synthesis
Parent terms: is a macromolecule biosynthetic process
Aspect: biological process
Evidence codes: ISS sequence or structural similarity

Genes annotated directly (1):
- SLC11A1 (solute carrier family 11 member 1): involved in, ISS
